protein localization to microtubule
Candida albicans SC5314, Gene Ontology annotations

A process in which a protein is transported to, or maintained at, a microtubule.

Identifier: GO:0035372
Synonyms: protein localisation to microtubule
Parent terms: is a protein localization to microtubule cytoskeleton
Child terms with annotated genes: protein localization to microtubule end (1); protein localization to cytoplasmic microtubule (1)
Aspect: biological process
Evidence codes: IBA biological aspect of ancestor; IEA electronic annotation

Genes annotated directly (1):
- CAALFM_C111250WA (microtubule-binding protein): acts upstream of or within, IEA | involved in, IBA

Further genes annotated to more specific terms (1):
CAALFM_C307770CA
